Organism: Homo sapiens
Source: Enrichr library HuBMAP ASCTplusB augmented 2022
Set type: marker genes of a cell type
Resource: https://hubmapconsortium.github.io/ccf-asct-reporter/

Genes (103):
- ABCC3 (ATP binding cassette subfamily C member 3)
- ABLIM2 (actin binding LIM protein family member 2)
- ACVRL1 (activin A receptor like type 1)
- ADAMTS2 (ADAM metallopeptidase with thrombospondin type 1 motif 2)
- ADAP2 (ArfGAP with dual PH domains 2)
- ALDH1A1 (aldehyde dehydrogenase 1 family member A1)
- ALPL (alkaline phosphatase, biomineralization associated)
- APOE (apolipoprotein E)
- AQP9 (aquaporin 9)
- C1QA (complement C1q A chain)
- C1QB (complement C1q B chain)
- C1QC (complement C1q C chain)
- C2 (complement C2)
- CASP5 (caspase 5)
- CAVIN2 (caveolae associated protein 2)
- CCL24 (C-C motif chemokine ligand 24)
- CD14 (CD14 molecule)
- CD163 (CD163 molecule)
- CD163L1 (CD163 molecule like 1)
- CD36 (CD36 molecule (CD36 blood group))
- CD5L (CD5 molecule like)
- CD68 (CD68 molecule)
- CETP (cholesteryl ester transfer protein)
- CMKLR1 (chemerin chemokine-like receptor 1)
- COL4A2 (collagen type IV alpha 2 chain)
- CROCC2 (ciliary rootlet coiled-coil, rootletin family member 2)
- CSF1R (colony stimulating factor 1 receptor)
- CTSB (cathepsin B)
- CXCL12 (C-X-C motif chemokine ligand 12)
- CXCR2P1 (C-X-C motif chemokine receptor 2 pseudogene 1)
- DAAM2 (dishevelled associated activator of morphogenesis 2)
- DAB2 (DAB adaptor protein 2)
- DSC2 (desmocollin 2)
- EDNRB (endothelin receptor type B)
- EPB41L3 (erythrocyte membrane protein band 4.1 like 3)
- F13A1 (coagulation factor XIII A chain)
- FCGR3A (Fc gamma receptor IIIa)
- FCGR3B (Fc gamma receptor IIIb)
- FPR1 (formyl peptide receptor 1)
- FPR2 (formyl peptide receptor 2)
- GASK1B (golgi associated kinase 1B)
- GPX3 (glutathione peroxidase 3)
- HK3 (hexokinase 3)
- HMOX1 (heme oxygenase 1)
- HSPB8 (heat shock protein family B (small) member 8)
- ID1 (inhibitor of DNA binding 1)
- IGHA1 (immunoglobulin heavy constant alpha 1)
- IGSF21 (immunoglobin superfamily member 21)
- IGSF6 (immunoglobulin superfamily member 6)
- IL34 (interleukin 34)
- KCNMA1 (potassium calcium-activated channel subfamily M alpha 1)
- LAMB2 (laminin subunit beta 2)
- LGR4 (leucine rich repeat containing G protein-coupled receptor 4)
- LILRA1 (leukocyte immunoglobulin like receptor A1)
- LILRB1 (leukocyte immunoglobulin like receptor B1)
- LILRB5 (leukocyte immunoglobulin like receptor B5)
- LIMCH1 (LIM and calponin homology domains 1)
- LRP1 (LDL receptor related protein 1)
- LYVE1 (lymphatic vessel endothelial hyaluronan receptor 1)
- MARCO (macrophage receptor with collagenous structure)
- MGAM (maltase-glucoamylase)
- MMRN2 (multimerin 2)
- MS4A4A (membrane spanning 4-domains A4A)
- MS4A7 (membrane spanning 4-domains A7)
- NAIP (NLR family apoptosis inhibitory protein)
- NFAM1 (NFAT activating protein with ITAM motif 1)
- NGFR (nerve growth factor receptor)
- OLFML2B (olfactomedin like 2B)
- P2RY13 (purinergic receptor P2Y13)
- PDE2A (phosphodiesterase 2A)
- PDK4 (pyruvate dehydrogenase kinase 4)
- PID1 (phosphotyrosine interaction domain containing 1)
- PLVAP (plasmalemma vesicle associated protein)
- PTAFR (platelet activating factor receptor)
- RAB3IL1 (RAB3A interacting protein like 1)
- RBP7 (retinol binding protein 7)
- RNASE1 (ribonuclease A family member 1, pancreatic)
- RTN1 (reticulon 1)
- SDC2 (syndecan 2)
- SELENBP1 (selenium binding protein 1)
- SELENOP (selenoprotein P)
- SIGLEC1 (sialic acid binding Ig like lectin 1)
- SIGLEC11 (sialic acid binding Ig like lectin 11)
- SIGLEC16 (sialic acid binding Ig like lectin 16 (gene/pseudogene))
- SIRPB2 (signal regulatory protein beta 2)
- SLC1A3 (solute carrier family 1 member 3)
- SLCO2B1 (solute carrier organic anion transporter family member 2B1)
- SMARCA1 (SNF2 related chromatin remodeling ATPase 1)
- SPIC (Spi-C transcription factor)
- STAB1 (stabilin 1)
- TDRD10 (tudor domain containing 10)
- TDRD6 (tudor domain containing 6)
- THBD (thrombomodulin)
- TLR4 (toll like receptor 4)
- TLR8 (toll like receptor 8)
- TMEM37 (transmembrane protein 37)
- TMEM51 (transmembrane protein 51)
- TMIGD3 (transmembrane and immunoglobulin domain containing 3)
- TMT1B (thiol methyltransferase 1B)
- TRPV4 (transient receptor potential cation channel subfamily V member 4)
- VASN (vasorin)
- VCAM1 (vascular cell adhesion molecule 1)
- VSIG4 (V-set and immunoglobulin domain containing 4)

Gene list: Splenic Red Pulp macrophage - Spleen
